# Fever of Unknown Origin

Organism: Homo sapiens
Source: Rat Genome Database disease ontology annotations
Evidence codes: IEP expression pattern

Fever in which the etiology cannot be ascertained.

Genes annotated directly (1):
- CRP (C-reactive protein): IEP PMID:7506886

Identifier: DOID:9006865
Synonyms: Unknown Origin Fever; Unknown Origin Fevers
Parent terms: is a Fever
